microRNA set: MRPL33
Species: Homo sapiens
Database: miEAA, NPInter mature

microRNAs (39):
- hsa-miR-942-5p
- hsa-miR-20a-3p
- hsa-miR-4289
- hsa-miR-876-3p
- hsa-miR-4264
- hsa-miR-513a-3p
- hsa-miR-509-3-5p
- hsa-miR-449c-3p
- hsa-miR-449a
- hsa-miR-3167
- hsa-miR-34a-3p
- hsa-miR-650
- hsa-miR-205-3p
- hsa-miR-2117
- hsa-miR-877-3p
- hsa-miR-449b-3p
- hsa-miR-1256
- hsa-miR-1236-3p
- hsa-miR-532-3p
- hsa-miR-1248
- hsa-miR-509-3p
- hsa-miR-33a-3p
- hsa-miR-412-3p
- hsa-miR-548v
- hsa-miR-1238-3p
- hsa-miR-365a-3p
- hsa-miR-34b-3p
- hsa-miR-301b-3p
- hsa-miR-34c-3p
- hsa-miR-33b-3p
- hsa-miR-4297
- hsa-miR-103a-2-5p
- hsa-miR-217-5p
- hsa-miR-365b-3p
- hsa-miR-1827
- hsa-miR-576-3p
- hsa-miR-603
- hsa-miR-607
- hsa-miR-130b-3p
